Gene set: hsa-miR-296-5p
Species: Homo sapiens
Database: Harmonizome dataset TargetScan Predicted Conserved microRNA Targets
Link: http://www.targetscan.org/cgi-bin/targetscan/vert_70/targetscan.cgi?mirg=hsa-miR-296-5p
Set type: microRNA
Association: target gene-microRNA associations predicted using conserved miRNA seed sequences
Measurement: association by computational motif search

Genes (168):
HIPK1, PLPPR5, POLL, ACTR1A, AMMECR1L, PPP2R5B, TMEM135, PRELP, RTN2, SLC4A1, RAB37, CXCL10, PLEKHA2, ADAMTS10, SAMD4B, RNF44, SLC5A2, BMERB1, PCBP4, CDH23, FBRS, CACNG6, EPN1, TRNP1, VPS37D,
BIN1, KMT2B, IRF1, GOSR2, HM13, TREML2, STOML1, LYPLA2, RAB4B, ATG2B, SCNN1G, GATAD2B, NUAK2, HMGA1, PITPNM3, SNX20, MEF2D, AGK, ZC3H7B, FCHSD1, KCNC4, GMPR, STK25, BBC3, RSPO4,
STX1B, ZCCHC3, LRFN1, RGS3, ARK2C, CNTFR, LDLRAP1, LRCH4, PIK3C2B, KCTD15, PPFIA3, SETD7, EFHD2, RIMS4, ONECUT2, WDTC1, FGFR1, HEYL, AAK1, NUMBL, APOLD1, CTIF, TMCO6, SOX12, PPAN,
GGA3, GPC2, DYNLL2, ZDHHC5, BRD2, SMG6, ZNF219, PTOV1, GDI1, CMTM4, FNDC4, CAPN6, EEF2, LEP, FKBP8, SLC30A3, TAOK3, FBXO24, WNT7B, SRF, BAHD1, GAREM1, ANKRD33B, DIRAS1, WASF2,
NSD1, RAD51D, HIPK2, SRRM3, SYNGAP1, TRIM41, ARRB1, NEUROD2, DYRK1B, ARAP1, CLIP3, ASIC1, LUZP1, ELOVL5, TMEM63C, STK16, CPNE7, ZBTB7B, ODAD3, USP12, PRKACA, SLC29A4, POU3F1, GRK2, CAMK2N2,
SLC25A23, LIMD2, BSN, GRIPAP1, EFNA1, SCRT1, STUM, CACNB1, NAA15, MLLT6, ADGRL1, CNNM4, TAL1, MAGIX, DPYSL5, SHANK3, TSHZ2, C10orf105, SOX11, CADM3, CRHR1, SLC9A1, UBE2J1, SLC38A12, ELK1,
SLC25A22, NDOR1, IGLON5, ATP2A3, MOCS1, GPR173, CTDSP1, GABBR2, ZFTA, TNFRSF8, CPLX3, HDAC4, RELT, SPRY3, MDGA1, SPNS2, MTHFR, RIMS3
